# reproductive system(WBbt:0005747)

Organism: Caenorhabditis elegans
Source: WormEnrichr library Anatomic Associations WormBase 2018
Set type: genes associated with an anatomical structure

Genes (22):
grl-25, asna-1, nurf-1, ZK795.3, sox-2, slc-5A12, chup-1, lnkn-1, nhr-46, sec-10, dmd-6, ZK632.12, did-2, ZK829.7, fkh-7, unc-62, snr-5, dhhc-4, miz-1, gly-3, eol-1, cul-5
